# negative regulation of apoptotic process in bone marrow cell

Organism: Macaca mulatta
Source: Gene Ontology annotations
Aspect: biological process
Evidence codes: IEA electronic annotation

Any process that stops, prevents, or reduces the frequency, rate or extent of the occurrence or rate of cell death by apoptotic process in the bone marrow.

Genes annotated directly (2):
- LEF1 (lymphoid enhancer binding factor 1): involved in, IEA
- PLK2 (polo like kinase 2): involved in, IEA

Identifier: GO:0071866
Synonyms: down regulation of apoptosis in bone marrow; down-regulation of apoptosis in bone marrow; downregulation of apoptosis in bone marrow; negative regulation of apoptotic process in bone marrow; negative regulation of bone marrow cell apoptosis; negative regulation of bone marrow cell programmed cell death by apoptosis
Parent terms: is a negative regulation of apoptotic process; is a regulation of apoptotic process in bone marrow cell
Regulates: negatively regulates apoptotic process in bone marrow cell
